GO term: endocytic iron import into cell
Species: Mus musculus
Database: Gene Ontology annotations
Description: Uptake of iron into a cell via binding to an extracellular receptor, which is internalized by endocytosis.
Identifier: GO:0140298
Synonyms: iron import into cell by endocytosis
Parent terms: is a receptor-mediated endocytosis; is a iron import into cell
Aspect: biological process
Evidence codes: IBA biological aspect of ancestor; IEA electronic annotation; ISO sequence orthology

Genes annotated directly (2):
- Tfr2 (transferrin receptor 2): involved in, IBA; IEA; ISO
- Tfrc (transferrin receptor): involved in, IBA
